Gene list: Inclusion conjunctivitis
Species: Homo sapiens
Database: Enrichr library Rare Diseases AutoRIF ARCHS4 Predictions
Set type: genes associated with a disease
Resource: https://amp.pharm.mssm.edu/geneshot/

Genes (200):
IRF5 TRAF1 LILRB2 PPIF PPM1M CHST15 TNFRSF1B STK40 NCF4 HCLS1 IRAK2 CCR1 TGFB1 SECTM1 FTL MYO9B TBXAS1 LYN HLA-C CTSZ NINJ1 EHD1 GPR84 STXBP2 NCF2
IER3 PTPN6 WAS MMP19 IFNGR2 CD300LB NFKBIE LAPTM5 TFE3 UNC13D GNAI2 GRAMD1A SIRPA SIGLEC5 EMILIN2 CTSB LITAF TNFAIP2 SLC6A6 SHKBP1 HCK ADORA2A SLC15A3 MOB3C ZC3H12A
ACSL1 TLR2 CD14 PRKCD CXCL3 RELB ARAP1 SLC43A2 GMIP ELF4 CCR5 TMEM127 CYBA SQOR FERMT3 AP5Z1 ATP6V1B2 ZYX AMPD3 MAPKAPK2 TLR8 TNIP1 LSP1 CNPY3 STX11
SPHK1 TRIM25 PIM3 MYO1F RNF19B TYMP PIK3AP1 SLC7A7 GRB2 TALDO1 PGD UNC93B1 NFKB2 FGR APOBR NADK SLC2A6 GRN TLR4 PLAUR MYD88 OGFR LILRB3 SH3BP1 MMP9
DOK3 RAB35 BCL3 MPEG1 SMAP2 CHST11 THEMIS2 NFKB1 PLCB2 AP5B1 ARHGAP4 ZNF710 TICAM1 RELT EFHD2 IFI30 NCF1B ABTB1 LILRA6 COTL1 MYO1G LCP1 ARPC1B CLEC4E CEBPB
ARHGAP30 C5AR1 ADA2 PLEKHO1 CYTH4 TAP1 SPI1 GAA PTAFR FMNL1 VSIR PLEKHO2 LRRC25 HLA-A DHX34 ICAM1 IKBKG ARPC4 TWF2 OAZ1 CSF2RB NPL TOM1 IL17RA PILRA
SUSD6 CAPG VASP RHOG LILRB4 PPP1R18 RPS6KA1 AOAH HK3 RIN3 CTSS NCF1C SIGLEC1 FCGRT ABCD1 NOD2 TYROBP CAPZB ITGAX FPR1 OSCAR PSAP S100A11 ARHGAP27 ZDHHC18
GBP2 SIRPB1 MAP2K3 PIK3R5 CSK ADAM8 ARRB2 LGALS9 MGAT1 SIGLEC9 TCIRG1 MAN2B1 TNFRSF14 ADGRE2 NFAM1 C3AR1 SBNO2 AQP9 TRAPPC14 ELL MSC RASSF5 NCF1 GPSM3 CD68
